Organism: Arabidopsis thaliana
Source: Gene Ontology annotations
Aspect: biological process
Evidence codes: IBA biological aspect of ancestor

Genes annotated directly (2):
- ATYKT62 (Synaptobrevin family protein): involved in, IBA
- YKT61 (SNARE-like superfamily protein): involved in, IBA

GO term: autophagosome-lysosome fusion
The process in which autophagosomes, double-membraned vesicles containing cytoplasmic material, fuse with a vacuole (yeast) or lysosome (e.g. mammals and insects). In the case of yeast, inner membrane-bounded structures (autophagic bodies) appear in the vacuole. Fusion provides an acidic environment and digestive function to the interior of the autophagosome.
Identifier: GO:0061909
Synonyms: autophagosome-vacuole fusion
Parent terms: is a vesicle fusion; part of macroautophagy
